Organism: Homo sapiens
Source: Harmonizome dataset Tabula Sapiens Gene-Cell Associations
Set type: cell type
Association: gene-cell type associations by differential expression of gene across cell types
Measurement: gene expression by RNA-seq

Genes (100):
- CCL23 (C-C motif chemokine ligand 23)
- TACR1 (tachykinin receptor 1)
- RUNDC3B (RUN domain containing 3B)
- NUAK1 (NUAK family kinase 1)
- DNM3 (dynamin 3)
- RND1 (Rho family GTPase 1)
- ELOVL7 (ELOVL fatty acid elongase 7)
- MYRIP (myosin VIIA and Rab interacting protein)
- PECAM1 (platelet and endothelial cell adhesion molecule 1)
- CC2D2B (coiled-coil and C2 domain containing 2B)
- THSD7A (thrombospondin type 1 domain containing 7A)
- SPRY1 (sprouty RTK signaling antagonist 1)
- RGS16 (regulator of G protein signaling 16)
- TSPAN7 (tetraspanin 7)
- ACKR1 (atypical chemokine receptor 1 (Duffy blood group))
- HEG1 (heart development protein with EGF like domains 1)
- SHROOM4 (shroom family member 4)
- ADCY4 (adenylate cyclase 4)
- ABCB1 (ATP binding cassette subfamily B member 1)
- ZNF366 (zinc finger protein 366)
- SLCO2A1 (solute carrier organic anion transporter family member 2A1)
- SYT15 (synaptotagmin 15)
- GPR68 (G protein-coupled receptor 68)
- BMP6 (bone morphogenetic protein 6)
- LIFR (LIF receptor subunit alpha)
- PDE2A (phosphodiesterase 2A)
- ENG (endoglin)
- RAMP3 (receptor activity modifying protein 3)
- JAM2 (junctional adhesion molecule 2)
- PREX2 (phosphatidylinositol-3,4,5-trisphosphate dependent Rac exchange factor 2)
- RCAN1 (regulator of calcineurin 1)
- RASA4 (RAS p21 protein activator 4)
- TMEM44 (transmembrane protein 44)
- GFOD1 (Gfo/Idh/MocA-like oxidoreductase domain containing 1)
- HACE1 (HECT domain and ankyrin repeat containing E3 ubiquitin protein ligase 1)
- ITGA9 (integrin subunit alpha 9)
- RAPGEF4 (Rap guanine nucleotide exchange factor 4)
- CYYR1 (cysteine and tyrosine rich 1)
- PDE7B (phosphodiesterase 7B)
- NEURL1B (neuralized E3 ubiquitin protein ligase 1B)
- NPDC1 (neural proliferation, differentiation and control 1)
- PTPRB (protein tyrosine phosphatase receptor type B)
- MCTP1 (multiple C2 and transmembrane domain containing 1)
- ERG (ETS transcription factor ERG)
- SOX7 (SRY-box transcription factor 7)
- SLCO4A1 (solute carrier organic anion transporter family member 4A1)
- RAPGEF3 (Rap guanine nucleotide exchange factor 3)
- NHSL2 (NHS like 2)
- KLHL3 (kelch like family member 3)
- FAM13C (family with sequence similarity 13 member C)
- EPHA4 (EPH receptor A4)
- CNTNAP3B (contactin associated protein family member 3B)
- APOLD1 (apolipoprotein L domain containing 1)
- OLFM1 (olfactomedin 1)
- EMCN (endomucin)
- FAM110D (family with sequence similarity 110 member D)
- VWF (von Willebrand factor)
- NOSTRIN (nitric oxide synthase trafficking)
- MCF2L (MCF.2 cell line derived transforming sequence like)
- ITGA6 (integrin subunit alpha 6)
- CALCRL (calcitonin receptor like receptor)
- ELK3 (ETS transcription factor ELK3)
- TGFBR2 (transforming growth factor beta receptor 2)
- MAPK11 (mitogen-activated protein kinase 11)
- PRCP (prolylcarboxypeptidase)
- CPLX1 (complexin 1)
- ZNF385D (zinc finger protein 385D)
- PLVAP (plasmalemma vesicle associated protein)
- PIK3R3 (phosphoinositide-3-kinase regulatory subunit 3)
- LRRC32 (leucine rich repeat containing 32)
- BMX (BMX non-receptor tyrosine kinase)
- SHE (Src homology 2 domain containing E)
- GIMAP8 (GTPase, IMAP family member 8)
- EPAS1 (endothelial PAS domain protein 1)
- DOCK9 (dedicator of cytokinesis 9)
- HSPG2 (heparan sulfate proteoglycan 2)
- C2CD4B (C2 calcium dependent domain containing 4B)
- GIMAP6 (GTPase, IMAP family member 6)
- CLEC14A (C-type lectin domain containing 14A)
- TBX1 (T-box transcription factor 1)
- CLEC1A (C-type lectin domain family 1 member A)
- ADAM15 (ADAM metallopeptidase domain 15)
- GNG11 (G protein subunit gamma 11)
- ITGA10 (integrin subunit alpha 10)
- CCM2L (CCM2 like scaffold protein)
- SELE (selectin E)
- PIK3C2A (phosphatidylinositol-4-phosphate 3-kinase catalytic subunit type 2 alpha)
- HIP1 (huntingtin interacting protein 1)
- HYAL2 (hyaluronidase 2)
- MMRN2 (multimerin 2)
- GFOD2 (Gfo/Idh/MocA-like oxidoreductase domain containing 2)
- LRRC1 (leucine rich repeat containing 1)
- DOC2B (double C2 domain beta)
- ROBO4 (roundabout guidance receptor 4)
- RALGAPA2 (Ral GTPase activating protein catalytic subunit alpha 2)
- ADM5 (adrenomedullin 5 (putative))
- CCL14 (C-C motif chemokine ligand 14)
- TNFRSF10D (TNF receptor superfamily member 10d)
- STARD9 (StAR related lipid transfer domain containing 9)
- RASIP1 (Ras interacting protein 1)

Gene set: Tongue-vein endothelial cell
vein endothelial cell from tongue associated with CL_0002543 (Tabula Sapiens)
